focal segmental glomerulosclerosis 1
Danio rerio, Alliance of Genome Resources disease annotations

A focal segmental glomerulosclerosis that has material basis in an autosomal dominant mutation of the ACTN4 gene on chromosome 19q13.2.

Identifier: DOID:0111128
Synonyms: focal sclerosis with hyalinosis; FSGS1
Parent terms: is a autosomal dominant disease; is a focal segmental glomerulosclerosis
Evidence codes: IEA electronic annotation

Associated genes (6):
- actn1 (actinin, alpha 1): implicated via orthology, IEA based on Actn (Dme)
- actn2b (actinin, alpha 2b): implicated via orthology, IEA based on Actn (Dme)
- actn3a (actinin alpha 3a): implicated via orthology, IEA based on Actn (Dme)
- actn3b (actinin alpha 3b): implicated via orthology, IEA based on Actn (Dme)
- actn4 (actinin, alpha 4): implicated via orthology, IEA based on ACTN4 (Hsa), Actn (Dme), Actn4 (Mmu)
- ly6m5 (lymphocyte antigen 6 family member M5): implicated via orthology, IEA based on Plaur (Mmu)
